cholesterol; cholesterol, ldl
Homo sapiens, Harmonizome dataset GAD Gene-Disease Associations

disease cluster belonging to disease group metabolic (Genetic Association Database)

Set type: disease
Association: gene-disease associations curated from genetic association studies
Measurement: genetic association by data aggregation from genome-wide association and other genetic association studies

Genes (7):
CEL, ADIPOQ, ESR2, CYP3A5, ABCB1, PGR, PCSK9
